Skin/Hair/Eye Pigmentation, Variation In, 4
Rattus norvegicus, Rat Genome Database disease ontology annotations

Identifier: DOID:9001735
Parent terms: is a oculocutaneous albinism type VI; is a pigmentation disease; is a Skin Abnormalities
Evidence codes: ISO sequence orthology

Genes annotated directly (1):
- Slc24a5 (solute carrier family 24 member 5): ISO from CTD; ISO from ClinVar
